# PD089680

Organism: Homo sapiens
Source: Probes & Drugs

Targets (11):
- CHRNA1 (cholinergic receptor nicotinic alpha 1 subunit): cellular pActivity 8.57
- CHRNA3 (cholinergic receptor nicotinic alpha 3 subunit): cellular pActivity 9.29
- CHRNA4 (cholinergic receptor nicotinic alpha 4 subunit): cellular pActivity 8.48
- CHRNB1 (cholinergic receptor nicotinic beta 1 subunit): cellular pActivity 8.57
- CHRNB2 (cholinergic receptor nicotinic beta 2 subunit): cellular pActivity 8.0
- CHRNB4 (cholinergic receptor nicotinic beta 4 subunit): cellular pActivity 8.48
- CHRND (cholinergic receptor nicotinic delta subunit): cellular pActivity 8.57
- CHRNG (cholinergic receptor nicotinic gamma subunit): cellular pActivity 8.57
- SLC6A2 (solute carrier family 6 member 2): cellular pActivity 6.41
- SLC6A3 (solute carrier family 6 member 3): cellular pActivity 6.76
- SLC6A4 (solute carrier family 6 member 4): cellular pActivity 6.07
